# methionine adenosyltransferase regulator activity (GO:0048270)

Organism: Mus musculus
Source: miEAA, GO Annotations indirect mature

microRNAs (1):
mmu-miR-425-5p
